Transcription factor: ARGFX (arginine-fifty homeobox)
Species: Homo sapiens
Database: ChEA3 tissue library, ovary
Content: genes co-expressed with the factor in samples of this tissue

Co-expressed genes (300):
PRR20C, ZNF705G, ERC2, POTED, SLC5A8, PRR20A, PRR20B, PRR20D, PRR20E, PPP1R17, TEX26, PRAMEF1, CDH9, GRM3, PKD1L3, CEACAM20, OR52N4, ROPN1B, NBPF5P, KCNH7, NBPF22P, AOX2P, UGT3A1, CELA3B, CNTNAP3B,
RP11-574M7.2, DNAH9, ADCY10, OR1L6, FLG2, OR1D2, PLA2G1B, SLC13A1, MYH8, HYDIN2, RP11-195B21.3, RP11-294C11.7, PGLYRP4, GOLGA6L22, LOXHD1, TRPM3, SIGLECL1, RRH, SLC7A13, ULK4P2, ANKRD20A7P, CNTNAP4, SAMD7, MROH2B, COL19A1,
ELSPBP1, PLAC8L1, WEE2, NME8, OPRPN, MDGA2, ERVFRD-1, POTEA, CFAP61, CRB1, PSG11, PZP2P, TCHHL1, FCRLA, TPTE2P1, OR1L4, FRMPD2B, CALCR, POTEB, MAEL, TRGJ1, TRGJ2, SPATA31D5P, RGSL1, CLEC12A,
NBPF25P, PPFIA2, PNLIPRP2, OR6K6, FAM106A, BPIFB6, OR2T34, PLCZ1, OR5BS1, DEFB115, OR4G2P, SPACA5, CABS1, LALBA, SLC12A1, DEFB121, SPATA16, IL36B, OR4K15, SLC15A5, PRAMEF10, OR11H3P, OR4C13, UBTFL7, OR2L5,
OR56B1, RP11-119D9.4, OR2W1, AWAT1, OR52E2, RSPO2, OR51K1P, RP11-527L4.9, OR51B6, PSG7, KIR3DL2, KCNK18, TRGJP2, GSTA7P, NBPF11, TOPAZ1, KRTAP25-1, CTD-2132H18.5, OR6Y1, OR2AK2, OR4X2, DEFB104A, UOX, PSG8, OR4F4,
RP4-801G22.2, OR2M2, OR4K8P, OR6C3, CTD-3187F8.12, OTOL1, OR1E2, BTG4, SPINT4, RP11-137P24.5, OR51T1, OR5H7P, OR52J3, RP11-652G5.2, ACCSL, PRAMEF4, RIT2, OR4F21, CCNYL3, CFAP141, DEFB104B, DNASE2B, OR4M1, OR52A5, GPX5,
ABCA12, OR56A5, FABP9, OR2T6, TRIM64C, OR10H4, IL9, TRIM43B, OR10Z1, GOLGA8F, LACRT, ERVV-1, ADAD1, GABRR3, OR51G1, TARDBPP2, SPZ1, OR10A5, OR51A7, SPDYE7P, SPANXN4, LGALS16, HNRNPA3P5, OR2H1, IFNA4,
ENTHD1, DEFB116, SEMG2, KRTAP20-3, RP11-440D17.1, WFDC9, OR52N3P, MUC12, RP13-157F18.2, MAS1L, CYLC1, OR56B2, BMS1P3, ZC2HC1B, OR2T27, KLHL1, GPR139, OR4X1, OR1L1, OR4C10P, KIR3DL3, CCDC196, OR10J2P, OR2M4, PRAMEF31P,
OR4C5, EI24P2, TRIM51DP, RP11-439M15.1, OR4H12P, TPTE2P3, DEFB109B, IFNA10, DGAT2L6, CPO, TMPRSS11F, RHAG, SSU72L3, RP11-754I20.3, CXorf51B, CHIA, SEMG1, SATL1, OR1L8, ANKRD18DP, TAS2R9, OR52I2, KRTAP11-1, RP11-163O19.1, TNP1,
MGAM2, RP11-367J7.4, TCP11X3P, ZFHX4, OR56B4, ZNF705B, OCM2, CCDC63, DEFB108A, SPDYE22P, PRAMEF33, UBTFL5, CIMIP6, OR6C75, NOX3, OR2T33, RGPD1, GLT6D1, OR6C4, AC125634.1, ST13P12, PPIAL4F, VN2R1P, SLC26A5, PRAMEF6,
PTPN20CP, RP11-404J24.1, HNRNPCL2, TRIM51CP, TRIM53CP, OR5H1, KIR2DP1, SCN10A, PSKH2, CR1L, OR2L2, KIR3DL1, OR2T1, DEFB108B, C1orf94, ZNF705CP, ENAM, OR6M1, SPO11, OR10J3, DEFB110, OR2T4, OR4N3P, RP11-1396O13.14, BPIFC,
TSBP1, SMG1P6, RMDN2, GPRC6A, API5P2, OR1D5, ZNG1E, OVOS2P, OR12D1, FAM106C, SUMO1P1, CCDC141, TAS2R8, SPRR4, SMG1P1, OR8B12, OR4C3, ELP1, DDX4, TRIM51HP, CTD-2299I21.1, OR10T2, OR13C3, CH17-264B6.4, OR4N2
